# cellular response to salt (GO:1902075)

Organism: Caenorhabditis elegans
Source: WormEnrichr library GO Biological Process AutoRIF Predicted zscore
Set type: genes predicted for the term from their co-expression with genes already linked to it

Genes (199):
abts-3, acr-12, acy-2, aex-3, aexr-3, amt-3, apt-9, arcp-1, arrd-6, avr-14, bug-1, C03H5.6, C34B4.3, cab-1, cah-2, cah-6, cal-4, ccb-1, cdka-1, cest-19, cha-1, cho-1, ckk-1, ckr-1, ckr-2,
clh-2, clip-1, cmk-1, cpna-5, daf-37, daf-5, dgk-1, dgk-3, dgk-5, DH11.5, dmsr-1, dmsr-8, dop-2, dop-3, dop-5, drn-1, dyn-1, eat-4, egl-2, egl-21, exp-2, F10E7.9, F19C6.3, F20A1.4, F21D12.3,
F25E5.16, F28E10.1, F32B5.7, F54C9.7, F54G2.1, F57C7.4, flp-1, flp-9, fmil-1, frm-8, frpr-9, gar-1, gar-2, gbb-1, gbb-2, gcy-8, glb-24, glc-3, glr-1, glr-5, gpa-7, gpcp-1, gpr-158, H01G02.3, H10E21.5,
ida-1, ilcr-1, jip-1, jnk-1, K02F2.5, K05F1.6, K09E4.4, kcnl-1, kcnl-3, kin-1, kvs-2, kvs-3, lgc-38, lgc-39, lgc-46, lgc-56, lgc-57, lgc-58, lge-1, lron-5, madd-4, marc-5, mec-1, mec-18, mec-9,
mfsd-6, mgl-3, mpz-1, nca-2, ncx-4, nep-11, nep-26, nhr-1, npr-16, npr-18, npr-2, npr-29, npr-3, npr-7, nrsn-1, nrx-1, nssp-70, pde-1, pde-3, pde-4, pdf-1, pdfr-1, pgal-1, pghm-1, plc-1,
pll-1, prhg-1, ptl-1, ptp-3, qui-1, R02D5.6, R13H7.2, rab-3, rbf-1, rga-6, rgs-6, rimb-1, sad-1, sbt-1, scd-2, seb-3, ser-2, shk-1, shl-1, sipa-1, slo-2, snet-1, snn-1, snt-1, snt-4,
sol-1, sphr-1, srsy-2, str-38, sul-2, syd-1, T06G6.3, T12A7.2, T13A10.2, T27A10.2, T28D6.5, tag-180, tbc-16, tbc-8, tmem-132, tom-1, trk-1, trp-2, twk-17, twk-2, twk-43, tyra-3, ubc-17, unc-1, unc-10,
unc-103, unc-104, unc-13, unc-14, unc-17, unc-18, unc-2, unc-25, unc-36, unc-41, unc-7, unc-77, unc-79, unc-80, unc-9, VM106R.1, W05F2.7, W05H12.1, Y106G6G.2, Y54G2A.26, Y73F8A.5, ZC443.4, ZC581.9, ZK265.7
